fatty acid biosynthesis
Homo sapiens, Harmonizome dataset KEGG Pathways

The chemical reactions and pathways resulting in the formation of a fatty acid, any of the aliphatic monocarboxylic acids that can be liberated by hydrolysis from naturally occurring fats and oils. Fatty acids are predominantly straight-chain acids of 4 to 24 carbon atoms, which may be saturated or unsaturated; branched fatty acids and hydroxy fatty acids also occur, and very long chain acids of over 30 carbons are found in waxes. (Gene Ontology, GO_0006633)

Link: http://www.genome.jp/kegg/pathway/hsa/hsa00061.html
Set type: pathway
Association: protein-pathway associations from curated pathways
Measurement: association by literature curation

Genes (6):
ACACA, ACACB, FASN, MCAT, OLAH, OXSM
